response to alcohol
Canis lupus familiaris, Gene Ontology annotations

Any process that results in a change in state or activity of a cell or an organism (in terms of movement, secretion, enzyme production, gene expression, etc.) as a result of an alcohol stimulus.

Identifier: GO:0097305
Parent terms: is a response to oxygen-containing compound
Child terms with annotated genes: response to prostaglandin E (12); response to ethanol (10); response to cortisol (2); response to cholesterol (8); response to indole-3-methanol (3); response to prostaglandin D (2); cellular response to alcohol (31); response to rapamycin (1); response to camptothecin (2); response to dehydroepiandrosterone (1); response to 11-deoxycorticosterone (1); response to aldosterone (3); response to forskolin (7); response to phorbol 13-acetate 12-myristate (2)
Aspect: biological process
Evidence codes: IEA electronic annotation

Genes annotated directly (1):
- GLRA1 (glycine receptor alpha 1): involved in, IEA

Further genes annotated to more specific terms (51):
- ADAM15 (ADAM metallopeptidase domain 15)
- ADCY3 (adenylate cyclase 3)
- ADCY5 (adenylate cyclase 5)
- ADCY6 (adenylate cyclase 6)
- ADCY7 (adenylate cyclase 7)
- AHR (aryl hydrocarbon receptor)
- AKAP8 (A-kinase anchoring protein 8)
- ANKRD13C (ankyrin repeat domain 13C)
- BLM (BLM RecQ like helicase)
- BRCA1 (BRCA1 DNA repair associated)
- CCL19 (C-C motif chemokine ligand 19)
- CCL21 (C-C motif chemokine ligand 21)
- CCL3 (chemokine (C-C motif) ligand 3)
- CCR5 (C-C motif chemokine receptor 5)
- CCR7 (C-C motif chemokine receptor 7)
- CDH1 (cadherin 1)
- CFTR (CF transmembrane conductance regulator)
- CRHBP (corticotropin releasing hormone binding protein)
- CSN1S1 (casein alpha s1)
- CTNNB1 (catenin beta 1)
- DBH (dopamine beta-hydroxylase)
- GLRA2 (glycine receptor alpha 2)
- GNAI1 (G protein subunit alpha i1)
- GNAQ (G protein subunit alpha q)
- GPLD1 (glycosylphosphatidylinositol specific phospholipase D1)
- GRIN2A (glutamate ionotropic receptor NMDA type subunit 2A)
- GRIN2B (glutamate ionotropic receptor NMDA type subunit 2B)
- GRIN3A (glutamate ionotropic receptor NMDA type subunit 3A)
- KLF9 (KLF transcription factor 9)
- LARP1 (La ribonucleoprotein 1, translational regulator)
- LRP6 (LDL receptor related protein 6)
- MIR342 (microRNA mir-342)
- OPRM1 (opioid receptor mu 1)
- PMVK (phosphomevalonate kinase)
- PTGDR (prostaglandin D2 receptor)
- PTGER2 (prostaglandin E receptor 2)
- PTGER4 (prostaglandin E receptor 4)
- RAD51 (RAD51 recombinase)
- SCN11A (sodium voltage-gated channel alpha subunit 11)
- SFRP1 (secreted frizzled related protein 1)
- SLC12A3 (solute carrier family 12 member 3)
- SLC5A5 (solute carrier family 5 member 5)
- SLIT3 (slit guidance ligand 3)
- SMO (smoothened, frizzled class receptor)
- SPHK2 (sphingosine kinase 2)
- STK39 (serine/threonine kinase 39)
- TGFB1 (transforming growth factor beta 1)
- TGFBR2 (transforming growth factor beta receptor 2)
- TGFBR3 (transforming growth factor beta receptor 3)
- TH (tyrosine hydroxylase)
- WNK4 (WNK lysine deficient protein kinase 4)
